Organism: Homo sapiens
Source: Enrichr library Jensen TISSUES
Set type: genes or proteins expressed in a tissue or cell type
Resource: http://tissues.jensenlab.org/

Genes (53):
ACP5, AMBN, AMELX, AMELY, AMTN, APEX1, ARHGAP10, BGLAP, BMP2, BMP4, C1orf210, CAVIN2, CEP70, CWC22, DEDD, DNAJB11, DSPP, EDA, EDAR, EDARADD, ENAM, FAM20A, FANCL, FDPS, FGF7,
HEBP1, IBSP, IL1B, IRF6, MCAM, MEG8, MEPE, MMP20, MMP8, MSX1, MSX2, NES, NHERF1, OAF, PAX9, PHF20, PTN, RUNX2, SASS6, SCARNA14, SHH, SMARCA2, SMARCA4, SPARC, SPP1,
TNFRSF11B, TNFSF11, UCHL1

Set: Molaris
